# Fructose biosynthesis

Organism: Rattus norvegicus
Source: Reactome, Enrichment Map gene sets
Note: members projected from human orthologs

Genes (2):
- Sord (sorbitol dehydrogenase)
- Akr1b1 (aldo-keto reductase family 1 member B1)

Identifier: R-RNO-5652227.1
